Gene list: PILRB
Species: Homo sapiens
Database: Harmonizome dataset Pathway Commons Protein-Protein Interactions
Description: paired immunoglobin-like type 2 receptor beta. The paired immunoglobin-like type 2 receptors consist of highly related activating and inhibitory receptors that are involved in the regulation of many aspects of the immune system. The paired immunoglobulin-like receptor genes are located in a tandem head-to-tail orientation on chromosome 7. This gene encodes the activating member of the receptor pair and contains a truncated cytoplasmic tail relative to its inhibitory counterpart (PILRA), that has a long cytoplasmic tail with immunoreceptor tyrosine-based inhibitory (ITIM) motifs. This gene is thought to have arisen from a duplication of the inhibitory PILRA gene and evolved to acquire its activating function. [provided by RefSeq, Jun 2013] (NCBI Entrez Gene Database, 29990)
Link: http://www.ncbi.nlm.nih.gov/gene/29990
Set type: interacting protein
Association: protein-protein associations from low-throughput or high-throughput protein-protein interaction data
Measurement: association by data aggregation

Genes (7):
ABHD16A LYN SAMSN1 PTPN6 PTPN11 BRCA1 NRF1
